Relations of Homo sapiens THRA in curated interaction databases, through Pathway Commons

THRA interacts with A2ML1 (IntAct/BioGRID) [PMID 28514442]; AKAP13 (IntAct/BioGRID/HPRD) [PMID 9627117]; AMOT (IntAct/BioGRID) [PMID 23414517]; AMOTL2 (IntAct/BioGRID) [PMID 25416956, 32296183]; ARHGAP24 (BioGRID) [PMID 36168627]; ARHGEF19 (BIND) [PMID 15808511]; ARID5A (BioGRID) [PMID 15941852]; ATF1 (BioGRID) [PMID 9440806]; ATP1B1 (BIND) [PMID 15808511]; BGLAP (BIND) [PMID 15808511]; BRINP2 (BIND) [PMID 15808511]; BTF3 (BioGRID) [PMID 33644029]; BTG1 (BIND/HPRD) [PMID 15674337]; BUB3 (IntAct/BioGRID) [PMID 21988832]; C1D (BioGRID) [PMID 9405624]; C1orf35 (BIND) [PMID 15808511]; CCND1 (BioGRID/HPRD) [PMID 12048199]; CD160 (IntAct/BioGRID) [PMID 32296183]; CDC20 (BIND) [PMID 15808511]; CDK7 (BIND/BioGRID/HPRD) [PMID 15249124]; CDK8 (BioGRID) [PMID 10198638]; CEP76 (IntAct/BioGRID) [PMID 21516116, 32296183]; CLIC1 (IntAct/BioGRID) [PMID 21988832]; COP1 (BIND) [PMID 15808511]; COPS2 (BioGRID/HPRD) [PMID 10207062, 10877839].
THRA interacts with CREB1 (BioGRID/HPRD) [PMID 12805224]; CREBBP (HPRD) [PMID 8616895]; CSRP1 (BIND) [PMID 15808511]; CST6 (IntAct/BioGRID) [PMID 28514442]; CUL1 (BIND/BioGRID/HPRD) [PMID 15604093]; CYP4A11 (BIND) [PMID 15808511]; DAP3 (BioGRID) [PMID 10903152]; DNALI1 (BIND) [PMID 15808511]; E2F2 (BIND) [PMID 15808511]; EBNA1BP2 (BIND) [PMID 15808511]; EMD (BioGRID) [PMID 17620012]; ENO1 (BioGRID) [PMID 22658674]; EP300 (BioGRID) [PMID 12371907]; ESR1 (HPRD) [PMID 9717844]; FAAH (BIND) [PMID 15808511]; FASLG (BIND) [PMID 15808511]; FOXJ1 (IntAct/BioGRID) [PMID 21988832]; FUS (BioGRID/HPRD) [PMID 9440806]; GPS2 (BioGRID) [PMID 17242407]; GRIP1 (BioGRID) [PMID 9849963, 10379889]; GTF2B (BIND/BioGRID/HPRD) [PMID 7609079]; H2AC20 (BIND) [PMID 15808511]; H2AC25 (BIND) [PMID 15808511]; HAL (IntAct/BioGRID) [PMID 28514442]; HDAC2 (HPRD) [PMID 10508171].
THRA interacts with HDAC3 (BioGRID) [PMID 11889044, 17242407]; HNRNPL (BioGRID) [PMID 28611215]; HR (BioGRID) [PMID 11641275]; HSD17B7 (BIND) [PMID 15808511]; HSPA4 (BioGRID) [PMID 17242407]; IL31 (IntAct) [PMID 33179750]; IPO7 (BioGRID) [PMID 31319097]; ITGB3BP (BIND/BioGRID) [PMID 10490654, 11713274, 15808511]; JUN (BIND) [PMID 15808511]; KCNAB2 (BIND) [PMID 15808511]; KPNA1 (BioGRID) [PMID 31319097]; KPNB1 (BioGRID) [PMID 31319097]; L3MBTL3 (IntAct/BioGRID) [PMID 25416956]; LGALS8 (BIND) [PMID 15808511]; LHX4 (BIND) [PMID 15808511]; LIG3 (BioGRID) [PMID 17242407]; MAN1A2 (BIND) [PMID 15808511]; MCL1 (BIND) [PMID 15808511]; MED1 (IntAct/BioGRID/HPRD) [PMID 8710870, 9653119, 10037764, 10733574, 11117530, 16799563 and 2 more]; MED12 (BioGRID) [PMID 8710870, 10198638]; MED14 (BioGRID) [PMID 8710870]; MED16 (BioGRID) [PMID 8710870, 10198638]; MED17 (IntAct/BioGRID) [PMID 8710870, 14576168]; MED21 (BIND/BioGRID/HPRD) [PMID 10198638, 15249124]; MED24 (BioGRID) [PMID 8710870, 10198638, 11117530].
THRA interacts with MED25 (BioGRID) [PMID 17641689]; MED29 (IntAct/HPRD) [PMID 14576168]; MED6 (BioGRID/HPRD) [PMID 10198638, 14576168]; MED8 (IntAct/HPRD) [PMID 14576168]; MEF2A (BioGRID/HPRD) [PMID 12371907]; MEOX2 (BioGRID) [PMID 32296183]; MOV10 (BioGRID) [PMID 22658674]; MTNR1B (IntAct/BioGRID) [PMID 26514267]; NCOA1 (BIND/BioGRID/HPRD) [PMID 9804773, 9849963, 10379889, 11117530, 11435616, 15140878 and 1 more]; NCOA2 (BioGRID) [PMID 11117530, 11435616]; NCOA3 (BioGRID) [PMID 11117530]; NCOA6 (IntAct/BioGRID/HPRD) [PMID 10567404, 10681503, 10847592, 10866662]; NCOR1 (BIND/BioGRID/HPRD) [PMID 7566114, 9804773, 9849963, 11889044, 15131262, 15604093 and 1 more]; NCOR2 (BioGRID/HPRD) [PMID 7566127, 9415406, 16219912, 17242407]; NR0B2 (BioGRID) [PMID 8650544]; NR2F1 (HPRD) [PMID 1331778]; NR5A2 (BIND) [PMID 15808511]; NRIP1 (IntAct/BioGRID) [PMID 9626662, 10379889, 15130509, 20211142, 21868449]; NSD1 (HPRD) [PMID 9628876]; NXF1 (BioGRID) [PMID 22658674]; OASL (HPRD) [PMID 7776974]; PARP1 (BIND/BioGRID) [PMID 15808511, 17242407]; PCSK2 (BIND) [PMID 10965896]; PEX19 (BIND) [PMID 15808511]; PI4KB (BIND) [PMID 15808511].
THRA interacts with PIK3R1 (IntAct/DIP) [PMID 16966610]; PINK1 (BIND) [PMID 15808511]; PIP5K1A (BIND) [PMID 15808511]; PKM (IntAct) [PMID 24606918]; PLPP3 (BIND) [PMID 15808511]; PML (HPRD) [PMID 10610177]; POGZ (BIND) [PMID 15808511]; POU2F1 (BioGRID/HPRD) [PMID 10480874]; PRKAR1B (IntAct/BioGRID) [PMID 32296183]; PRKDC (BioGRID) [PMID 17242407]; PSEN2 (BIND) [PMID 15808511]; PSMB4 (BIND) [PMID 15808511]; PSMD4 (BIND) [PMID 15808511]; PTGES3 (BioGRID) [PMID 10691735]; PTGS2 (BIND) [PMID 15808511]; RAD54L (BIND) [PMID 15808511]; RANBP9 (BioGRID) [PMID 16595702]; RFX5 (BIND) [PMID 15808511]; RGN (BIND/BioGRID/HPRD) [PMID 15604093]; RGS4 (BIND) [PMID 15808511]; RXRA (BIND/BioGRID/HPRD) [PMID 1314167, 1331778, 7746322, 11117530, 15604093, 19422879]; RXRB (HPRD) [PMID 1331778]; RXRG (HPRD) [PMID 8127707]; S100A4 (BIND) [PMID 15808511]; SAMD13 (BIND) [PMID 15808511].
THRA interacts with SELENBP1 (BIND) [PMID 15808511]; SELENOP (BioGRID) [PMID 15604093]; SHC1 (BIND) [PMID 15808511]; SLC16A2 (HPRD) [PMID 12871948]; SLC2A5 (BIND) [PMID 15808511]; SMC1A (BioGRID) [PMID 17242407]; SNX27 (BIND) [PMID 15808511]; SPRR1A (BIND) [PMID 15808511]; SRC (HPRD) [PMID 15140878]; SUV39H1 (BioGRID) [PMID 12138181]; SYAP1 (IntAct/BioGRID) [PMID 32296183]; TACC1 (IntAct/BioGRID) [PMID 32296183]; TAF11 (BioGRID) [PMID 10744685]; TAF7 (BioGRID) [PMID 10409738]; TBL1X (BioGRID) [PMID 17242407]; TBL1XR1 (BioGRID) [PMID 17242407]; TDG (BioGRID/HPRD) [PMID 12874288]; THRAP3 (BioGRID) [PMID 8710870]; THRB (BIND) [PMID 7746322]; TNFSF18 (BIND) [PMID 15808511]; TP53BP2 (BIND) [PMID 15808511]; TRAF5 (BIND) [PMID 15808511]; TRIM24 (BioGRID/HPRD) [PMID 9115274, 31753913]; TRIM58 (BIND) [PMID 15808511]; TRIM63 (BioGRID) [PMID 26862156].
THRA interacts with TRIP11 (BioGRID) [PMID 9256431]; TUFT1 (BIND) [PMID 15808511]; TXNRD1 (IntAct/BioGRID) [PMID 15199063]; UBA1 (IntAct) [PMID 25260751]; UBE2I (BioGRID) [PMID 22930759]; UBE2N (IntAct) [PMID 25260751]; UBE2V1 (IntAct) [PMID 25260751]; VPS72 (BIND) [PMID 15808511]; XPR1 (BIND) [PMID 15808511]; XRCC5 (BioGRID) [PMID 17242407]; XRCC6 (BioGRID) [PMID 17242407]; YWHAH (HPRD) [PMID 11266503]; YWHAQ (BioGRID) [PMID 11266503]; ZBTB3 (IntAct/BioGRID) [PMID 20211142]; ZNF687 (BIND) [PMID 15808511].
THRA is in a complex with ACTB (CORUM) [PMID 17620012]; API5 (CORUM) [PMID 17620012]; C1QBP (CORUM) [PMID 17620012]; CCNC (CORUM) [PMID 10198638]; CKB (CORUM) [PMID 17620012]; DDX39A (CORUM) [PMID 17620012]; EMD (CORUM) [PMID 17620012]; H1-1 (CORUM) [PMID 17620012]; HDGF (CORUM) [PMID 17620012]; HNRNPK (CORUM) [PMID 17620012]; HNRNPL (CORUM) [PMID 17620012]; HNRNPU (CORUM) [PMID 17620012]; ILF3 (CORUM) [PMID 17620012]; IQGAP1 (CORUM) [PMID 17620012]; LEMD3 (CORUM) [PMID 17620012]; LMNB1 (CORUM) [PMID 17620012]; LSM8 (CORUM) [PMID 17620012]; MED1 (CORUM) [PMID 8710870, 10198638]; MED10 (CORUM) [PMID 10198638]; MED12 (CORUM) [PMID 8710870, 10198638]; MED13 (CORUM) [PMID 10198638]; MED14 (CORUM) [PMID 8710870, 10198638]; MED16 (CORUM) [PMID 8710870, 10198638]; MED17 (CORUM) [PMID 8710870, 10198638]; MED21 (CORUM) [PMID 10198638].
THRA is in a complex with MED24 (CORUM) [PMID 8710870, 10198638]; MED27 (CORUM) [PMID 10198638]; MED31 (CORUM) [PMID 10198638]; MED4 (CORUM) [PMID 10198638]; MED6 (CORUM) [PMID 10198638]; NMI (CORUM) [PMID 17620012]; PDCD4 (CORUM) [PMID 17620012]; RBL2 (CORUM) [PMID 17620012]; RXRA (IntAct) [PMID 14681455, 21804933, 22474364]; SNRPD1 (CORUM) [PMID 17620012]; THRAP3 (CORUM) [PMID 8710870, 10198638]; YWHAE (CORUM) [PMID 17620012]; YWHAQ (CORUM) [PMID 17620012].